Organism: Homo sapiens
Source: Harmonizome dataset InterPro Predicted Protein Domain Annotations
Set type: protein domain
Association: protein-protein domain associations by sequence similarity to domain signatures
Measurement: association by computational motif search

Genes (15):
ADGB, CAPN1, CAPN10, CAPN11, CAPN12, CAPN13, CAPN14, CAPN15, CAPN2, CAPN3, CAPN5, CAPN6, CAPN7, CAPN8, CAPN9

Set: Peptidase C2, calpain, catalytic domain
Link: https://www.ebi.ac.uk/interpro/entry/IPR001300
